REBOXETINE
Homo sapiens, Probes & Drugs

Targets (11):
- SLC6A4 (solute carrier family 6 member 4): biochemical pActivity 6.82; cellular pActivity 6.62
- OPRK1 (opioid receptor kappa 1): biochemical pActivity 4.96
- CHRM2 (cholinergic receptor muscarinic 2): cellular pActivity 4.64
- CHRM3 (cholinergic receptor muscarinic 3): biochemical pActivity 4.55
- SLC6A2 (solute carrier family 6 member 2): biochemical pActivity 7.86
- MLNR (motilin receptor): biochemical pActivity 4.89
- ADRB2 (adrenoceptor beta 2): biochemical pActivity 4.75
- HTR2C (5-hydroxytryptamine receptor 2C): biochemical pActivity 4.72
- CHRM1 (cholinergic receptor muscarinic 1): biochemical pActivity 5.07
- SLC6A3 (solute carrier family 6 member 3): biochemical pActivity 5.28; cellular pActivity 7.22
- KCNH2 (potassium voltage-gated channel subfamily H member 2): biochemical pActivity 4.94
